# response to amino acid (GO:0043200)

Organism: Drosophila melanogaster
Source: FlyEnrichr library GO Biological Process 2018
Set type: genes annotated to a Gene Ontology biological process

Genes (14):
Lamtor2, Lamtor1, RagA-B, Sesn, Lamtor5, Gbp1, Gr98b, Lamtor3, Ir76b, RagC-D, raptor, Lamtor4, Gr66a, Gr8a
